Organism: Xenopus tropicalis
Source: Alliance of Genome Resources disease annotations
Evidence codes: IEA electronic annotation

Associated genes (1):
- kera (keratocan): implicated via orthology, IEA based on KERA (Hsa)

Disease: arcus senilis
A corneal disease in which there is a deposition of phospholipid and cholesterol in the corneal stroma and anterior sclera.
Identifier: DOID:11342
Synonyms: Arcus Corneae; arcus of cornea; Corneal Arcus
Parent terms: is a corneal degeneration; is a Corneal Opacity
